GO term: 6-phosphofructokinase complex
Species: Candida albicans SC5314
Database: Gene Ontology annotations
Description: A protein complex that possesses 6-phosphofructokinase activity; homodimeric, homooctameric, and allosteric homotetrameric forms are known.
Identifier: GO:0005945
Parent terms: is a transferase complex, transferring phosphorus-containing groups; part of cytosol
Aspect: cellular component
Evidence codes: IBA biological aspect of ancestor; IDA direct assay; IGI genetic interaction

Genes annotated directly (2):
- PFK1 (6-phosphofructokinase subunit alpha): part of, IGI with SGD:S000004818 PMID:10091602; IDA PMID:41038485; IBA
- PFK2 (6-phosphofructokinase subunit beta): part of, IGI with SGD:S000003472 PMID:10091602; IDA PMID:41038485; IBA
